Organism: Homo sapiens
Source: Enrichr library Jensen COMPARTMENTS
Set type: proteins located in a subcellular compartment
Resource: http://compartments.jensenlab.org/

Genes (59):
ACOT2, ACP2, ACSL1, ACSS2, ADGRL1, ADSL, ALB, ALDH7A1, ASMT, CA8, CCNF, CD55, CES1, CIRBP, CMPK2, CRYGD, CSN2, CTSC, DECR1, DEGS1, DGAT1, DGAT2, EFS, ERBB2, EXO1,
FANCD2, FGF1, FGF10, FGF9, GGPS1, GH1, GLS, GLS2, GPAT3, GPAT4, GPD1, GPT2, HBEGF, HOTAIR, HSD17B6, HSPB8, LEP, LOX, MGLL, MT-TF, NMUR2, PHB2, PI4K2A, PNLIP, PNPLA2,
PRDX6, SBDS, SDF4, SNX3, TIMM17A, TPI1, UBD, WNT10A, ZMYM2

Set: monolayer-surrounded lipid storage body
